Organism: Mus musculus
Source: Enrichr library MGI Mammalian Phenotype Level 4 2024
Set type: genes associated with a phenotype
Resource: http://www.informatics.jax.org/

Genes (11):
- Egr2 (early growth response 2)
- Phox2b (paired-like homeobox 2b)
- Erbb4 (erb-b2 receptor tyrosine kinase 4)
- Rdh10 (retinol dehydrogenase 10 (all-trans))
- Bdnf (brain derived neurotrophic factor)
- Neurog2 (neurogenin 2)
- Ptch1 (patched 1)
- Eya1 (EYA transcriptional coactivator and phosphatase 1)
- Hoxa1 (homeobox A1)
- Erbb2 (erb-b2 receptor tyrosine kinase 2)
- Foxi3 (forkhead box I3)

Gene set: Abnormal Geniculate Ganglion Morphology MP:0001082
